Organism: Mus musculus
Source: MSigDB 2026.2.Mm, GO biological process

Members (8):
F12, Plgrkt, Clec3b, Meltf, S100a10, Eno1, Anxa2, Hpn

Set: GOBP_POSITIVE_REGULATION_OF_PLASMINOGEN_ACTIVATION
positive regulation of plasminogen activation
Exact source: GO:0010756
